Gene list: spi1
Species: Homo sapiens
Database: Harmonizome dataset GeneRIF Biological Term Annotations
Description: Spi-1 proto-oncogene. This gene encodes an ETS-domain transcription factor that activates gene expression during myeloid and B-lymphoid cell development. The nuclear protein binds to a purine-rich sequence known as the PU-box found near the promoters of target genes, and regulates their expression in coordination with other transcription factors and cofactors. The protein can also regulate alternative splicing of target genes. Multiple transcript variants encoding different isoforms have been found for this gene. [provided by RefSeq, Jul 2008] (NCBI Entrez Gene Database, 6688)
Set type: biological term
Association: gene-biological term associations from literature-supported statements describing functions of genes
Measurement: association by literature curation

Genes (6):
ALOX15, CTCF, MADD, MYC, SMARCA5, SPI1
